Disease: cerebellar atrophy, developmental delay, and seizures
Species: Homo sapiens
Database: Alliance of Genome Resources disease annotations
Description: An autosomal recessive intellectual developmental disorder characterized by cerebellar atrophy, seizures, and severe developmental delay, including the inability to walk and speech limited to a few words only, that has material basis in homozygous mutation in the KCNMA1 gene on chromosome 10q22.
Identifier: DOID:0070740
Synonyms: CADEDS
Parent terms: is a autosomal recessive intellectual developmental disorder; is a epilepsy; is a Developmental Disabilities; is a primary cerebellar degeneration
Evidence codes: IAGP association of genotype and phenotype

Associated genes (1):
- KCNMA1 (potassium calcium-activated channel subfamily M alpha 1): implicated, IAGP
